Organism: Mus musculus
Source: Mouse Genome Informatics, Mammalian Phenotype annotations of single-gene genotypes

Genes whose perturbation gives this phenotype (16):
- Agtpbp1 (ATP/GTP binding protein 1): Agtpbp1<pcd>/Agtpbp1<pcd> PMID:21824473
- Cacna1f (calcium channel, voltage-dependent, alpha 1F subunit): Cacna1f<tm1.1Sdie>/Cacna1f<tm1.1Sdie> PMID:24163243; Cacna1f<tm1.1Sdie>/Y PMID:24163243
- Cacna2d4 (calcium channel, voltage-dependent, alpha 2/delta subunit 4): Cacna2d4<lob>/Cacna2d4<lob> PMID:11053310
- Clcc1 (chloride channel CLIC-like 1): Clcc1<tm1b(KOMP)Mbp>/Clcc1<+> PMID:30157172
- Cyp4v3 (cytochrome P450, family 4, subfamily v, polypeptide 3): Cyp4v3<em1Xsu>/Cyp4v3<em1Xsu> PMID:35230417
- Dscam (DS cell adhesion molecule): Dscam<del17>/Dscam<del17> PMID:18216855
- Gphn (gephyrin): Gphn<tm1Jrs>/Gphn<tm1Jrs> PMID:11056469
- hug (hugger): hug/hug PMID:9166582
- Irx6 (Iroquois homeobox 6): Irx6<tm1Chow>/Irx6<tm1Chow> PMID:23172916
- Nr2e1 (nuclear receptor subfamily 2, group E, member 1): Nr2e1<frc>/Nr2e1<frc> PMID:11997145
- Plxna2 (plexin A2): Plxna2<tm1Hfu>/Plxna2<tm1Hfu> PMID:24179230
- Prdm13 (PR domain containing 13): Prdm13<tm1.2Tfur>/Prdm13<tm1.2Tfur> PMID:25995483
- Rorb (RAR-related orphan receptor beta): Rorb<tm1.1Df>/Rorb<tm1.1Df> PMID:23652001; Rorb<tm1Mba>/Rorb<tm1Mba> PMID:25296752
- Rpl24 (ribosomal protein L24): Rpl24<Bst>/Rpl24<+> PMID:9331275
- Sema6a (sema domain, transmembrane domain (TM), and cytoplasmic domain, (semaphorin) 6A): Sema6a<Gt(KST069)Byg>/Sema6a<Gt(KST069)Byg> PMID:24179230
- Sptssb (serine palmitoyltransferase, small subunit B): Sptssb<Tvrm122>/Sptssb<Tvrm122> PMID:26438849

Further genes annotated to more specific terms (17):
Opa1 Prom1 Pde6b Ptf1a Atoh7 Ncam1 Hr Dscaml1 Eif2b5 Lrp5 Atxn7 Gdf11 Epor Aifm1 Opa3 Sema4a Mcoln1

Phenotype: abnormal retina inner plexiform layer morphology
any structural anomaly of the retinal cell layer where bipolar and amacrine cell axons synapse with ganglion cell dendrites
Identifier: MP:0003734
Synonyms: abnormal retina IPL morphology; abnormal retinal inner plexiform layer morphology; abnormal retinal IPL morphology
Parent terms: is a abnormal retina neuronal layer morphology
Child terms with annotated genes: thin retina inner plexiform layer (14); absent retina inner plexiform layer (2); thick retina inner plexiform layer (3)
